resistance to chemicals: decreased ((4-chloro-2-methylphenoxy)acetic acid)
Saccharomyces cerevisiae S288C, Saccharomyces Genome Database phenotype annotations

Parent terms: is a resistance to chemicals: decreased

Genes whose perturbation gives this phenotype (4):
- PDR1 (drug-responsive transcription factor PDR1): null, classical genetics PMID:11906193
- PDR18 (ATP-binding cassette multidrug transporter PDR18): null, classical genetics PMID:21831043
- PDR5 (ATP-binding cassette multidrug transporter PDR5): null, classical genetics PMID:11906193
- TPO1 (polyamine transporter TPO1): null, classical genetics PMID:11906193
